# glycolipid transport

Organism: Candida albicans SC5314
Source: Gene Ontology annotations
Aspect: biological process
Evidence codes: IMP mutant phenotype; ISS sequence or structural similarity

The directed movement of glycolipids, compounds containing (usually) 1-4 linked monosaccharide residues joined by a glycosyl linkage to a lipid, into, out of or within a cell, or between cells, by means of some agent such as a transporter or pore.

Genes annotated directly (1):
- HET1 (Het1p): acts upstream of or within, IMP PMID:20543849; ISS PMID:20543849

Further genes annotated to more specific terms (2):
CAALFM_CR04280CA, DNF2

Identifier: GO:0046836
Parent terms: is a lipid transport; is a carbohydrate derivative transport
Child terms with annotated genes: glycolipid translocation (2)
